Organism: Homo sapiens
Source: ChEA3 tissue library, ovary
Content: genes co-expressed with the factor in samples of this tissue

Co-expressed genes (300):
RP11-164H5.1, RPL21P135, CTD-2290C23.1, MTND4P21, DDX6P2, SLN, SMARCE1P3, IL27, SRSF10P1, RP11-1100L3.4, IGHVII-53-1, RPL19P1, AC024082.3, LLPAC-136A2.1, ELOCP3, RPL7P25, ATP5MGP2, ADH7, PLA2G12AP2, OSBPL9P4, RBM22P6, RBM22P7, RP11-97F8.1, RPL34P27, MTND1P3,
RP11-747H12.3, RP11-22C8.1, USP12PY, RP11-266I3.8, GHC-1077H7.2, RP11-443I9.1, MTATP6P17, RP11-388G3.1, GAD1, DRAXINP1, CTD-2501B8.5, RPS3AP14, RP11-379B18.1, RPL7L1P12, RP11-701P16.3, MTCYBP24, RP1-131F15.2, RP11-521C20.1, RP11-115P21.1, RP1-315G1.1, SLC2A7, OR2AG2, UBE2V1P9, RP11-478C6.1, SULT1E1,
OR52A1, CRYBA4, OR2S2, TRPV6, AICDA, RP11-819M15.1, RPL7L1P11, OR8B9P, PSG10P, IP6K2, MYF5, CCT7P1, SMAD1, RP11-159H20.3, SPACA7, CTC-458A3.1, PJVK, SIRAL2, NLRP2B, SULT1C5P, PSMD10P2, FUT1, RBMS2P1, RP11-14I17.1, CADM1,
RP11-768G7.1, AC006987.6, CDH10, NT5DC4, C20orf173, ATCAY, CCR6, MTND2P5, UBE2F-SCLY, CLEC1A, AC006026.1, AC003045.1, AGGF1P8, AC007279.2, KRT18P27, RPS7P11, RPL7AP60, VDAC1P8, U51561.1, SLC32A1, PQBP1, CIR1P1, OSTCP2, MKRN9P, TYR,
HNRNPA1P6, CCNHP1, FKBP4P6, RP11-472B18.1, DMRTC1, NF1P4, HSD3BP4, CTC-559E9.6, RP1-309K20.6, OR2G3, CCNB3, OR1J2, RP11-1021N1.1, CHST8, ENKUR, RP1-40G4P.1, RP13-88F20.1, CCDC102B, TBC1D28, SLC7A15P, HMGB1P8, ENPP7P2, MTND5P1, RP11-551L14.8, TEKT3,
RP11-449L13.2, ARIH2P1, OLA1P2, FAM181B, CTD-3092A11.3, OR2B6, AURKC, RPL34P1, RP11-471G13.5, MYO5BP1, GMFG, RP11-632K21.3, KRT8P39, C10orf143, DIRAS2, RP11-690C23.5, CDK5R2, RP11-362F19.2, LINC02898, SERPINA2, CRIPTOP7, MYL7, VDAC2P4, BRD7P1, CAMKV,
NPHS1, PNLIP, RP11-561N12.5, INSL6, DPY19L2P4, TXN2, SPMIP5, RPSAP33, FOXP2, ZCWPW2, C12orf42, SMC1B, SIX2, LHX3, AC002310.17, RP11-403D15.1, DMRTC1B, RADIL, KHDC1L, RBBP8P1, LSG1, GUSBP8, AF186192.5, AC063976.7, RP11-820K3.3,
MKRN4P, DMP1, HSP90AB2P, CCDC142, ZNF536, STOML1, RP11-87C12.2, MAGEB18, LENG9, STK31, OPALIN, GPR4, TUBB8P9, CLMN, MYO3B, WDR87, FTHL17, PSMD8P1, PES1P2, RP11-182N22.7, CTB-23I7.3, NAP1L6P, SPEF1, CTC-559E9.12, TRIM73,
KDM5D, RP4-801G22.3, ZNF781, ANKRD13C-DT, RBMX2P5, IDNK, IKBKE, TBXA2R, RASGRP3, LGSN, TMC2, SEPTIN10P1, AP000705.6, C1GALT1P2, PRAMEF34P, CCNB3P1, POPDC2, PLK4, TRBV29-1, RP11-651P23.4, OR5P1P, MPHOSPH9, KCNK12, OR51V1, GCNT4,
PRAMEF14, RBMX2, CYP3A43, RP11-128A6.3, ZNF20, EFCAB8, MSC, RP11-136I13.1, AC068135.1, CEP126, TNRC6B, HMGA1P2, GML, PRSS42P, NBR2, RP11-567M21.3, LRRIQ4, TAS2R39, RXRG, RP11-434C1.6, CTD-2311M21.2, CAGE1, GNRHR, CTD-2554C21.2, HOXA6,
CHIT1, PRDM8, CORO2B, AKR1C8, SERBP1P5, COPG1, DNAJC16, FAM133DP, ARL11, RP11-694I15.7, AC008132.13, SLC7A10, KRTAP9-6, AC110299.5, DBF4B, EFTUD2, ETFBKMT, FTLP16, BICRA, CDH20, FAM9B, MOV10L1, NCAPGP1, S100PBP, ABCB10P3,
GTF2IP7, MBTPS2, PROX2, AL360294.1, PNPLA7, CASP4, AC005176.2, CYP4F8, NPFFR1, KCNA2, RP5-1132H15.2, ADRA1A, TEX101, PIP4K2A, TNFRSF11A, RPLP0P2, OR7E29P, DIPK2B, CES3, RALYL, RIC3, DRC11L, CTD-2554C21.1, CD96, CYLD

Transcription factor: MTF1 (metal regulatory transcription factor 1)
